Relations of Homo sapiens RESF1 in MSigDB transcription factor motif sets, through Pathway Commons

RESF1 has its expression controlled by CEBPA; FOXC1; IL10; LEF1; MEF2A; MEIS1; NR3C1; REPIN1; STAT5A; STAT5B; TGIF1.